monocyte activation
Mus musculus, Gene Ontology annotations

The change in morphology and behavior of a monocyte resulting from exposure to a cytokine, chemokine, cellular ligand, or soluble factor.

Identifier: GO:0042117
Parent terms: is a myeloid leukocyte activation
Child terms with annotated genes: monocyte activation involved in immune response (1)
Aspect: biological process
Evidence codes: IEA electronic annotation; IMP mutant phenotype; ISO sequence orthology; ISS sequence or structural similarity

Genes annotated directly (6):
- Adam10 (a disintegrin and metallopeptidase domain 10): involved in, IEA; ISO
- Adam9 (ADAM metallopeptidase domain 9): involved in, ISO
- Foxp1 (forkhead box P1): involved in, ISS; ISO
- Hyal2 (hyaluronoglucosaminidase 2): involved in, IEA; ISO; ISS PMID:19443707
- Nfkbiz (nuclear factor of kappa light polypeptide gene enhancer in B cells inhibitor, zeta): involved in, IMP PMID:23547114
- Npy (neuropeptide Y): involved in, ISO; IEA

Further genes annotated to more specific terms (1):
Dysf
